Organism: Rattus norvegicus
Source: miEAA, miRTarBase mature

microRNAs (1):
rno-miR-1-3p

microRNA set: Sod1
